Organism: Homo sapiens
Source: Harmonizome dataset InterPro Predicted Protein Domain Annotations
Set type: protein domain
Association: protein-protein domain associations by sequence similarity to domain signatures
Measurement: association by computational motif search

Genes (19):
- H2AB1 (H2A.B variant histone 1)
- H2AB2 (H2A.B variant histone 2)
- H2AC1 (H2A clustered histone 1)
- H2AC12 (H2A clustered histone 12)
- H2AC13 (H2A clustered histone 13)
- H2AC14 (H2A clustered histone 14)
- H2AC19 (H2A clustered histone 19)
- H2AC20 (H2A clustered histone 20)
- H2AC21 (H2A clustered histone 21)
- H2AC25 (H2A clustered histone 25)
- H2AC6 (H2A clustered histone 6)
- H2AC7 (H2A clustered histone 7)
- H2AC8 (H2A clustered histone 8)
- H2AJ (H2A.J histone)
- H2AX (H2A.X variant histone)
- H2AZ1 (H2A.Z variant histone 1)
- H2AZ2 (H2A.Z variant histone 2)
- MACROH2A1 (macroH2A.1 histone)
- MACROH2A2 (macroH2A.2 histone)

Set: Histone H2A
Link: https://www.ebi.ac.uk/interpro/entry/IPR002119
